Set: Dugbe virus L protein
Species: Homo sapiens
Database: Enrichr library Virus-Host PPI P-HIPSTer 2020
Set type: human proteins that interact, or are predicted to interact, with a virus or viral protein
Resource: http://phipster.org/

Genes (147):
- FARP2 (FERM, ARH/RhoGEF and pleckstrin domain protein 2)
- EPB41L1 (erythrocyte membrane protein band 4.1 like 1)
- HERPUD2 (HERPUD family member 2)
- FRMD1 (FERM domain containing 1)
- FRMPD2 (FERM and PDZ domain containing 2)
- FERMT2 (FERM domain containing kindlin 2)
- FRMD3 (FERM domain containing 3)
- TARS1 (threonyl-tRNA synthetase 1)
- USP11 (ubiquitin specific peptidase 11)
- USP32 (ubiquitin specific peptidase 32)
- SRC (SRC proto-oncogene, non-receptor tyrosine kinase)
- NEDD8 (NEDD8 ubiquitin like modifier)
- BAG1 (BAG cochaperone 1)
- IKBKB (inhibitor of nuclear factor kappa B kinase subunit beta)
- FRMPD3 (FERM and PDZ domain containing 3)
- UBXN11 (UBX domain protein 11)
- FAF1 (Fas associated factor 1)
- MYLIP (myosin regulatory light chain interacting protein)
- SF3A1 (splicing factor 3a subunit 1)
- AXIN1 (axin 1)
- VCPIP1 (valosin containing protein interacting protein 1)
- PTK2 (protein tyrosine kinase 2)
- NSFL1C (NSFL1 cofactor)
- TBCB (tubulin folding cofactor B)
- RBL2 (RB transcriptional corepressor like 2)
- YOD1 (YOD1 deubiquitinase)
- IQUB (IQ motif and ubiquitin domain containing)
- FRMPD4 (FERM and PDZ domain containing 4)
- SQSTM1 (sequestosome 1)
- HERPUD1 (homocysteine inducible ER protein with ubiquitin like domain 1)
- UBQLN3 (ubiquilin 3)
- ATM (ATM serine/threonine kinase)
- JAK2 (Janus kinase 2)
- CLTC (clathrin heavy chain)
- USP14 (ubiquitin specific peptidase 14)
- ASPSCR1 (ASPSCR1 tether for SLC2A4, UBX domain containing)
- SFN (stratifin)
- FERMT3 (FERM domain containing kindlin 3)
- ANKRD60 (ankyrin repeat domain 60)
- YWHAZ (tyrosine 3-monooxygenase/tryptophan 5-monooxygenase activation protein zeta)
- OASL (2'-5'-oligoadenylate synthetase like)
- MYO7B (myosin VIIB)
- CTNNB1 (catenin beta 1)
- UHRF2 (ubiquitin like with PHD and ring finger domains 2)
- UBQLN4 (ubiquilin 4)
- TLN1 (talin 1)
- UBXN1 (UBX domain protein 1)
- STAT1 (signal transducer and activator of transcription 1)
- COBLL1 (cordon-bleu WH2 repeat protein like 1)
- SAP18 (Sin3A associated protein 18)
- SUMO4 (small ubiquitin like modifier 4)
- RBCK1 (RANBP2-type and C3HC4-type zinc finger containing 1)
- GRB2 (growth factor receptor bound protein 2)
- TLN2 (talin 2)
- PTPN21 (protein tyrosine phosphatase non-receptor type 21)
- PTPN14 (protein tyrosine phosphatase non-receptor type 14)
- TERF2 (telomeric repeat binding factor 2)
- TMUB1 (transmembrane and ubiquitin like domain containing 1)
- EPB41 (erythrocyte membrane protein band 4.1)
- RB1 (RB transcriptional corepressor 1)
- DDI1 (DDI proteasomal shuttling factor 1)
- RAD23B (RAD23 nucleotide excision repair protein B)
- UBL7 (ubiquitin like 7)
- ANKUB1 (ankyrin repeat and ubiquitin domain containing 1)
- TERF1 (telomeric repeat binding factor 1)
- RAD23A (RAD23 nucleotide excision repair protein A)
- EPB41L4A (erythrocyte membrane protein band 4.1 like 4A)
- SUMO2 (small ubiquitin like modifier 2)
- COBL (cordon-bleu WH2 repeat protein)
- GGNBP1 (gametogenetin binding protein 1 (pseudogene))
- SUMO3 (small ubiquitin like modifier 3)
- UBQLN1 (ubiquilin 1)
- SHANK1 (SH3 and multiple ankyrin repeat domains 1)
- FRMD4B (FERM domain containing 4B)
- EPB41L3 (erythrocyte membrane protein band 4.1 like 3)
- YWHAG (tyrosine 3-monooxygenase/tryptophan 5-monooxygenase activation protein gamma)
- SNX17 (sorting nexin 17)
- FRMD4A (FERM domain containing 4A)
- ZFAND4 (zinc finger AN1-type containing 4)
- MSN (moesin)
- GABARAP (GABA type A receptor-associated protein)
- CHUK (component of inhibitor of nuclear factor kappa B kinase complex)
- MIDN (midnolin)
- FRMD7 (FERM domain containing 7)
- UBD (ubiquitin like modifier D)
- PTPN4 (protein tyrosine phosphatase non-receptor type 4)
- UBQLNL (ubiquilin like)
- TBCEL (tubulin folding cofactor E like)
- UBXN6 (UBX domain protein 6)
- RPS27A (ribosomal protein S27a)
- RDX (radixin)
- UBQLN2 (ubiquilin 2)
- UBL4A (ubiquitin like 4A)
- YWHAB (tyrosine 3-monooxygenase/tryptophan 5-monooxygenase activation protein beta)
- RB1CC1 (RB1 inducible coiled-coil 1)
- UBAC1 (UBA domain containing 1)
- ISG15 (ISG15 ubiquitin like modifier)
- UBTD1 (ubiquitin domain containing 1)
- UBC (ubiquitin C)
- GABARAPL2 (GABA type A receptor associated protein like 2)
- RBL1 (RB transcriptional corepressor like 1)
- SHARPIN (SHANK associated RH domain interactor)
- EP300 (EP300 lysine acetyltransferase)
- USP4 (ubiquitin specific peptidase 4)
- PTPN3 (protein tyrosine phosphatase non-receptor type 3)
- BAG6 (BAG cochaperone 6)
- RAF1 (Raf-1 proto-oncogene, serine/threonine kinase)
- EPB41L2 (erythrocyte membrane protein band 4.1 like 2)
- JAK1 (Janus kinase 1)
- FRMD8 (FERM domain containing 8)
- YWHAE (tyrosine 3-monooxygenase/tryptophan 5-monooxygenase activation protein epsilon)
- ESR1 (estrogen receptor 1)
- UBXN2A (UBX domain protein 2A)
- FAF2 (Fas associated factor family member 2)
- EZR (ezrin)
- UBXN8 (UBX domain protein 8)
- USP48 (ubiquitin specific peptidase 48)
- YWHAH (tyrosine 3-monooxygenase/tryptophan 5-monooxygenase activation protein eta)
- EPB41L5 (erythrocyte membrane protein band 4.1 like 5)
- DCDC1 (doublecortin domain containing 1)
- UBB (ubiquitin B)
- NBR1 (NBR1 autophagy cargo receptor)
- TMUB2 (transmembrane and ubiquitin like domain containing 2)
- USP7 (ubiquitin specific peptidase 7)
- UBFD1 (ubiquitin family domain containing 1)
- UBTD2 (ubiquitin domain containing 2)
- UBL4B (ubiquitin like 4B)
- YWHAQ (tyrosine 3-monooxygenase/tryptophan 5-monooxygenase activation protein theta)
- FRMD8P1 (FERM domain containing 8 pseudogene 1)
- PTPN13 (protein tyrosine phosphatase non-receptor type 13)
- UBA52 (ubiquitin A-52 residue ribosomal protein fusion product 1)
- PARD6G (par-6 family cell polarity regulator gamma)
- NFATC2IP (nuclear factor of activated T cells 2 interacting protein)
- STAT3 (signal transducer and activator of transcription 3)
- SDE2 (spliceosome associated SDE2)
- ARHGEF4 (Rho guanine nucleotide exchange factor 4)
- TECRL (trans-2,3-enoyl-CoA reductase like)
- SNX27 (sorting nexin 27)
- UHRF1 (ubiquitin like with PHD and ring finger domains 1)
- USP15 (ubiquitin specific peptidase 15)
- NF2 (NF2, moesin-ezrin-radixin like (MERLIN) tumor suppressor)
- FRMD6 (FERM domain containing 6)
- BRCA1 (BRCA1 DNA repair associated)
- FAU (FAU ubiquitin like and ribosomal protein S30 fusion)
- FRMD5 (FERM domain containing 5)
- NUB1 (negative regulator of ubiquitin like proteins 1)
- SUMO1 (small ubiquitin like modifier 1)
